Factor: POU2AF1 (POU class 2 homeobox associating factor 1)
Species: Homo sapiens
Database: GTRD 20.06
Method: at least one ChIP-seq meta-cluster of the factor in the promoter, -1000 to +100 bp from the transcription start site

Bound genes (1037):
GINS1, LINC02863, LOC124900291, NME1-NME2, TLN1, PNPLA8, IGLV8-61, ID2, IGHV4-59, MAP4K1, SCAMP1, CD37, ENSG00000275613, STX6, KANSL1L, CLIC4, BRCA2, PHF5A, TRCR1, AC025370.1, BANK1, ENSG00000270748, MIR3945, ENSG00000279306, H2BC9,
GTPBP1, ESR2, CDCA2, GSPT1, ENSG00000272869, LDLRAD4, TTBK1, AL357078.1, ATF6, SWT1, EIF4H, IRAG2, MBOAT7, IGHV5-51, ITSN1, ANXA3, ENSG00000223725, BLCAP, DIP2C, ENSG00000244879, THAP11, AL109614.1, CDC45, ADNP2, AKNA,
FKBPL, ENSG00000282988, ATAD2, PRXL2B, MCUR1, DPH1, H2AC21, IGKV2-28, SPRY1, ENSG00000271402, AKT2, TSPAN3, TRMT1L, GAPDH, SOX1, CCNI, RNU5A-1, FDFT1, NT5C, EFNA5, IGLV3-10, LAMC1, AC111194.1, FBXO24, MIR4434,
ISYNA1, GTPBP3, RSL24D1, NOL9, OSBPL10-AS1, H2BC14, ECE1, RAB4B, MAP6D1, RRAS, FAM215A, FBXO16, IGFBP7, RNU2-4P, LYN, OXR1, TSLIG2, ERP27, LINC02920, KCNMA1-AS1, FBXL19-AS1, ZFYVE26, KPTN, EPCIP-AS1, IGHV3-37,
SNORD13, HEXIM1, ENSG00000171570, SRF, CENPN, CIC, ATP1A3, PLEC, LENG9, KAT7, H2AC7, FAM76A, RPS26, MIR4674, SEMA6D, ZBTB33, HDAC11-AS1, CSF1R, LINC02202, AC010761.6, CREB3, ELF1, HACL1, DCTD, P2RY8,
GADD45G, SYTL3, AL109811.4, RABGAP1L, ZNHIT2, RNU5E-4P, BEGAIN, HIPK1, NPHP4, H2BC4, RPL17P15, ENSG00000277715, LINC01562, COPS7A, GADD45A, OR1F2P, POU2AF1, ENSG00000275559, RASSF10, TARDBP, LOC105371899, RN7SL784P, NUTF2, ARB2A, MIR5195,
THAP1, FOXN3, ENSG00000235361, CHKB-DT, HARBI1, NCR3, MIR142HG, SLC44A1, Metazoa_SRP, PHC2, IGHV3-48, AL008635.1, HLA-DRA, PCDH12, BEND3, TAS1R1, AL354919.2, IGKV2-29, RNF115, ENSG00000230731, UBE2S, RNF43, HMX2, PRAME, FCHO1,
SGO2, ZNF559, HAPSTR1, USP30, FARS2, BRPF1, MZB1, AC093512.1, CD81, CENPU, ENDOU, HS3ST3B1, TOPORS, BLNK, RHBDF2, COL9A3, ATG13, IGKV2D-40, ESYT1, CNTRL, H2AC8, RNF44, MAPK1, MTERF1, BCL2L12,
RNU5E-1, NEU1, VIM, SNX5, SDCCAG8, MARK2, ENSG00000276706, NFASC, IGLV3-6, TAF15, WDR5B, LOC105374971, AC133550.3, RNU4-86P, BAZ2A, ZNF273, ENSG00000280403, ADGRL1, GYS1, FAF2, ENSG00000272384, LINC01483, RABEP2, ENSG00000236591, AC034102.3,
ENSG00000234174, LRRC71, ATF6-DT, PRKCI, ARGLU1, ZNF225, MFF-DT, ID3, SREBF1, DAPK3, IGLV3-22, DEAF1, RAB29, RAVER1, KDM3A, STMN3, NFIA, H2BC10, CABLES2, REXO1, GOLGA7, ALDH1A1, CBFA2T3, CARF, IFRD1,
DBNDD1, AC135178.4, ENSG00000257221, IGLVI-70, ARHGEF7, ATP5MGP3, AC010319.5, NHSL1, ENSG00000159216, AKAP7, MTF2, CNPY4, ENSG00000230161, LRRC8D, ACTN3, VAMP8, ACO2, HNRNPUL2, DIAPH1, ENSG00000202360, ENSG00000267334, IGHV4-34, DCXR, DOP1A, XXYLT1,
OCEL1, ZNF568, NINJ2-AS1, ZNF589, ZNF671, IMPDH2, AMZ2, POLDIP2, GEN1, PTOV1, CMC2, TUBB4A, QPCTL, CDV3, TTC9C, RUVBL1, IWS1, PPP3CB, ENSG00000280194, MIR4425, ACOX1, VPREB1, ENSG00000233509, TSC22D3, AL136361.1,
TLCD1, TMEM255B, NALT1, LMAN2L, IGLV4-69, CASP5, ADNP, SLC7A7, RFXAP, YWHAE, H2BC17, ENSG00000253906, PTGES2-DT, LYRM4, KAT6A, ROGDI, RNU5B-1, IGLV3-16, AKAP9, ZC3H12D, AAMP, CNN3, PFKFB3, IGLV6-57, LINC00881,
RNU6-669P, CCDC107, NXT1, VMA12, ADRM1, ENSG00000272752, TMEM33, CHD6, ENSG00000255045, AC006449.1, TXNL1, AMPD3, WDR74, PLCB4, ENSG00000279581, SNRPE, RFX1, LOC100287840, KCTD6, TRIOBP, AC026355.3, UQCC2, ZNF100, IGLV5-48, USO1,
EPN2-AS1, PIM2, MYLK, MIR4513, TOP1, MEAK7, ACBD4, IL4I1, H3-3B, LRIG2, GRWD1, PRAME-AS, STAG3L5P, BRD2, GNA15-DT, IGKV2D-18, MIR3142HG, PFKFB4, U2AF2, NAB2, BUB1, LENG8-AS1, LIN54, NAA16, RBM4,
RNU2-2, ENSG00000253265, GSK3B-DT, DLEU2, SRSF1, GLS, RIN1, H2AC16, HSPA2-AS1, ATP2B4, TBC1D22A, ZNF564, TMEM238, ENSG00000280426, AC022098.2, RNU6-9, PTPN7, SSBP1, KDM1A, CFAP36, MICALL1, PRMT3, LENG8, CFAP418-AS1, AP001178.1,
LINC00426, IGKV2-30, LOC105375924, IGKV2D-28, ENSG00000273674, SH2D3C, HDAC9, TIAM1, BTBD3, LRIG1, CDC27, EXOSC3, ZNF559-ZNF177, ENSG00000211643, TMEM62, CHKB, DAG1, LRRC56, SERF2, H2AC10P, GFOD1, PEX2, LIX1L, LTA4H, ATG16L2,
ABTB3, TSPAN32, PAN3, KLF10, AL928654.2, TSPAN13, APH1A, IGHV1-69D, POLM, ENSG00000269243, APOLD1, NFYC, ENSG00000268061, TP53RK, ACKR4, ATXN2L, DAAM1, OPA3, NFE2L1, MAFA, CYFIP2, ENSG00000240535, PPFIA3, MFF, ALDH3B2,
AC034102.6, PRDX5, RDH11, SNX1, ARPC5, DYNC2I1, ANKS1B, ENSG00000269151, TEN1, PTPN9, SLC2A14, ENSG00000262481, ESPNL, DPP9, ARHGAP26, ERCC4, AC099552.3, C1R, AC126696.1, FKBP5, ENSG00000255966, WDR12, SLC31A1, PPP1R11, NOTCH1,
H2BC11, TIPARP, TIMP2, DUSP10, IGHV5-78, ZNF839, ZFYVE1, KIAA1143, ASPHD2, ADAM15, H2BC7, MYO1C, GARNL3, NMT1, PORCN, ADAMTS6, ZNF655, AL138831.2, H2BC18, TYMS, ENSG00000265118, DZANK1, SESN3, ENSG00000255093, SYVN1,
SS18, IGLV1-36, IGLV1-47, MTA2, NXT2, ABTB2, SMAD2, UGP2, FXR1, HRAS, CEP170, C1QTNF6, MICU2, IPCEF1, CEACAM1, CEP128, POU2F3, ENSG00000279157, HNRNPUL2-BSCL2, MIR3143, SRRT, LINC00910, MRPL46, FADS3, AL391704.2,
PRRC2A, IGKV2-10, ENSG00000268173, ZNF430, LINC03034, POU2F1, ARHGAP25, IGLL5, AC068898.1, ZNF20, AC145285.3, HIVEP2, ZNF780B, SORBS2, G6PC3, CD79B, KMT2D, HNRNPUL1, BHLHE40, NAIF1, TCF4, IGKV2D-24, DPYSL2, CREB1, KIFAP3,
IGLV5-45, PCM1, METTL3, SPAG8, CPD, ZDHHC24, NECAP1, NUDT6, ENSG00000176124, MID1IP1, SH3BP1, RAPGEF6, SMAD4, GSK3B, ZNF184, POLR3C, H2BC21, SEMA6C, PLCB3, REL, AL138895.1, TG, IGHV2-26, PSD4, IGLV4-60,
CDK16, PCNX2, TMC6, EFNA3, ABRAXAS1P1, H3C7, MOB3A, TP53INP2, ENSG00000222515, CHD9, ZNF443, ENSG00000119812, ENSG00000213999, CDCA7, SLC20A2, SERPINI1, AK5, PLEKHM1P1, H2BC16P, EXOC1, ELL, PAQR4, C12orf57, HEXB, ZFP3-DT,
ARL5A, WDR7, GRAMD1B, SMC6, RNU7-1, SPATS2L, CASP7, IGLV11-55, RPL28, EBAG9, SLC25A25, MIR5189, LRP6, AMER1, STX12, HMGA1, SIRT4, ZNF585B, TRMT112, RNU4-2, AL162412.1, CD72, BHLHE40-AS1, TTI2, ENSG00000230310,
ENSG00000276089, YTHDF2, IGLV7-43, DYRK1B, ENSG00000272994, N4BP2, MAST3, ELL3, AL020997.2, C16orf54, H2AC20, ENSG00000279865, MRPS11, CKLF-CMTM1, NRIP1, TNFRSF18, IGKV2D-30, ENSG00000223282, TRERF1, ENSG00000235775, ENSG00000254979, AC091271.1, PGD, BABAM1, RSPH14,
PKMYT1, ZSCAN5A, CPAP, TMSB4X, NDUFAF1, FBXL19, SRP19, GTPBP6, HMGN5, LNCATV, NOP2, TRAF3IP2, ENSG00000253817, RPL22, LIMD2, EIF4G3, CSTF2T, ZFAS1, SAMD4A, ENSG00000275942, ZBED8L, RPRD1A, AC016168.1, TLR9, RNF187,
FOXO3, ENSG00000233246, NDUFS1, IGKV2D-29, TEDC2-AS1, RPPH1, RPL13, KBTBD6-DT, ANTXR2, NEDD9, TTLL6, SPAG6, KCNAB2, IGLL1, WEE1, NECAP2, DDX27, TRMT44, SLEAR, PPP1R14A, TRAK1, CRACR2B, SLC27A2, AC087239.1, ENSG00000259557,
RGS20, RN7SKP34, IGKV2-24, PAXBP1, ENSG00000271538, SNRPD2, ETV5, ENSG00000196826, RAPGEF3, KBTBD6, ENSG00000259003, TMEM80, ENSG00000272647, MGRN1, ENSG00000200084, CALM2, GSE1, NEK11, ALDOA, RNU6-319P, AJUBA, DPM2, QSOX2, PIGK, DGKA,
DESI1, ITGA4, PMAIP1, SBNO2, H2AC17, RNU5E-6P, AC092944.1, SH2B1, FAM117A, TCF12, HSPA2, APBA1, AC015849.2, RNU6-8, IGKV1-39, MIR6853, DLG3, KCNN3, AP001189.4, NLGN2, TMEM259, NME1, ENSG00000231292, ENC1, HDAC11,
CENPT, IKBIP, ENSG00000231294, OPN3, RHOH, PANK4, CTNNBIP1, ELAPOR1, CKLF, ENSG00000273269, IGLV3-27, Y_RNA, ZNF225-AS1, SLC39A8, ENSG00000278952, LZTFL1, CFAP276, ENSG00000233723, CNNM4, ACIN1, EGR2, TBC1D16, PHF8, VPREB3, INPP5D,
U62631.1, AP1G1, DLL3, ANK1, MIR30A, IGKV3-11, AL121672.1, ZNF251, H3C12, AFG2A, IGLV2-8, IFT140, SGK1, FAM13C, AOX1, ENSG00000269307, MIR3680-1, EBF1, HSF2, ZAR1L, SERTAD1, IGLV3-25, ENSG00000245552, MIR634, ARL6IP6,
JARID2, GGCX, IGKV1D-8, MIR5700, SNORD118, TLCD3B, UFD1, TAF4, AC100791.3, MCEMP1, LRPPRC, DIPK2A, CLTC, AC010271.2, TMEM37, AL627171.1, PPP3CB-AS1, VIM-AS1, DHPS, DLGAP5, E2F3, TSEN34, UMODL1, ZNF383, ENSG00000275198,
TMC8, LOC124904154, AXIN2, PSMC2, UBE2T, SLC38A2, CROCCP3, RMRP, ENSG00000253653, IGKV3-20, ENSG00000224647, KLF13, ZNF700, ENSG00000267654, NEMP1, H2AC4, ENSG00000271361, SH3BGRL, ST6GAL1, SLC39A13, EIF3K, AC069234.4, RAB26, CHKB-CPT1B, H2BC5,
NAP1L4, TAF6, CAP2, ENSG00000271784, TRAPPC8, CLCN3, TIPIN, AC017015.2, ENSG00000224128, IGLV3-19, ENSG00000267179, INTS6L-AS1, ZNF138, NPAS1, SDHB, HSPH1, ENSG00000260664, PDCD10, TRD-AS1, RNU6-2, H2AC6, IGKV2-18, NSMF, ENSG00000271569, STRIP1,
TAF10, ZNF766, MEMO1, RNU11, IER5L, PHTF2, ENKUR, ANKRD13A, SOX11, EIF4ENIF1, PTPA, KIF15, ZSCAN5A-AS1, ENSG00000280734, MIGA2, PLEKHG2, USP8, RALGPS1, H2AC14, TMEM39B, H2BC8, ST18, FZD1, PLGRKT, MED16,
PRPF40A, KIF18B, ZNF22-AS1, CCNG2, STX1A, ZSWIM6, ENSG00000268870, AP005482.2, IRF2BP1, PPP2R1A, COQ8A, TCAF1, IER3, INTS10, PSAT1, RPS6KA4, LINC01993, FNDC11, CRYZL1, ENSG00000186448, C15orf62, GALNT10, MEF2C, H2AC12, BTD,
CDR2L, TOM1, PIK3R2, PNKD, INTS6L, CSNK1A1, AC005332.1, WAC, ZFAND5, G3BP2, CDK14, FGD4, OTUD5, DICER1, RBL1, ENSG00000244573, DOCK11, IGKV1-8, SDE2, IGLV1-40, IRF3, AC011450.1, EGLN2, XPO1, EEIG2,
SHROOM3, DLG4, PARP2, USP13, CCDC28B, ZNF428, ZNF829, RPL27, AKR1C3, ABCC10, DCXR-DT, HPS4, TK2, AC068418.1, MAD2L2, PFN2, TEX41, SINHCAF, IGLV3-9, WEE2-AS1, AGRN, NUP62, RNF135, IGHV3-53, CHML,
IGHV3-66, APAF1, FBXO46, ESRRA, LINC00886, ATF7IP, PLCXD1, IGHV1-69, RUVBL2, BCL9, MAPKBP1, MDM4, ENSG00000234816, ENSG00000259513, DOK3, LOC124902280, AP3S2, ENSG00000182621, TGIF1, BCL2L1, LRCH4, AC011731.1, ENSG00000279602, H2BC12, IQCF3,
SDC3, PTGES2, ANKRD13D, KCTD9, C14orf119, ENSG00000254635, ENSG00000271002, ENSG00000272145, AL672277.1, FKBP15, IMP3, AL360012.1, BTRC, TRA2A, ASXL1, EEF1B2, ZBTB45, PRDM2, TMEM256, DNAJC2, SFSWAP, FAM168A, H2BC3, ENSG00000259354, ZNF680,
MSH6, RNU6-7, ZNF724, KRABD2, H2AC11, ARHGEF37, SREBF2, CACNA1A, CROCC, AL161756.1, ZNF423, ARID5B
